Life stage: 234 min post first-cleavage Ce
Species: Caenorhabditis elegans
Database: WormBase development annotations
Description: The time period encompassing the 234th minute post first cleavage at 20 Centigrade with respect to Sulston's lineage tree.
Identifier: WBls:0000345
Parent terms: is a occurrent; is a C. elegans life stage occurring during gastrulation; part of gastrulating embryo Ce

Genes expressed at this stage: WBPaper00040986 (104):
- alr-1 (Homeobox ARX homolog alr-1)
- attf-2 (AT hook Transcription Factor family)
- attf-4 (AT hook-containing protein attf-4)
- B0310.2 (C2H2-type domain-containing protein;Putative zinc finger protein B0310.2)
- C25D7.10 (TPT domain-containing protein)
- C50F7.5 (Basic proline-rich protein)
- cdc-5L (Cell division cycle 5-like protein)
- ceh-16 (Homeobox protein engrailed-like ceh-16)
- ceh-21 (Homeobox protein ceh-21)
- ceh-32 (Homeobox protein ceh-32)
- ceh-36 (Homeobox protein ceh-36)
- ceh-41 (Homeobox domain-containing protein)
- ceh-43 (Homeobox domain-containing protein;Homeobox protein ceh-43)
- ceh-6 (Homeobox protein ceh-6)
- cep-1 (Transcription factor cep-1)
- cnd-1 (Neurogenic differentiation factor 1)
- cwn-1 (Protein Wnt-1)
- dhhc-10 (Palmitoyltransferase)
- die-1 (C2H2-type domain-containing protein)
- dmd-4 (Doublesex- and mab-3-related transcription factor dmd-4)
- dpl-1 (Transcription factor dpl-1)
- dpy-31 (Zinc metalloproteinase dpy-31)
- dsl-1 (Delta-like protein dsl-1)
- eef-1A.1 (Elongation factor 1-alpha)
- egl-27 (Egg-laying defective protein 27;GATA-type domain-containing protein)
- egl-5 (Homeobox protein egl-5)
- elt-1 (GATA-type domain-containing protein;Transcription factor elt-1)
- elt-2 (Transcription factor elt-2)
- elt-6 (Transcription factor elt-6)
- eor-1 (C2H2-type domain-containing protein;Zinc finger protein)
- F16B12.6 (DUF7747 domain-containing protein)
- F21D5.9 (C2H2-type domain-containing protein)
- fkh-4 (Forkhead box protein fkh-4)
- gadr-1 (pseudo)
- ges-1 (Gut esterase 1)
- glp-1 (glp-1/Notch intracellular domain)
- his-72 (Histone H3.3 type 2)
- hlh-1 (Myoblast determination protein 1 homolog)
- hlh-16 (BHLH domain-containing protein)
- hlh-26 (Helix-loop-helix protein 26)
- hlh-3 (Helix-loop-helix protein 3)
- hmg-1.2 (High mobility group protein 1.2)
- hnd-1 (Hand transcription factor 1)
- isw-1 (Chromatin-remodeling complex ATPase chain isw-1)
- lgmn-1 (legumain)
- lin-1 (ETS domain-containing protein)
- lin-11 (Protein lin-11)
- lin-13 (Zinc finger protein lin-13)
- lin-26 (Transcription factor lin-26)
- lin-32 (Protein lin-32)
- lin-39 (Homeobox protein lin-39)
- lir-2 (C2H2-type domain-containing protein)
- lsy-27 (Zinc finger protein lsy-27)
- mab-5 (Homeobox protein mab-5)
- madf-10 (MADF domain-containing protein)
- mel-28 (Protein mel-28)
- mep-1 (MOG interacting and ectopic P-granules protein 1)
- mir-57 (ncRNA)
- mml-1 (BHLH domain-containing protein;Protein WBSCR14 homolog)
- mnm-2 (Zinc finger protein mnm-2)
- moe-3 (CCCH-type zinc finger protein moe-3)
- myrf-2 (Myelin regulatory factor homolog 2, N-terminal)
- nfyb-1 (Nuclear transcription factor Y subunit nfyb-1)
- nhr-171 (Nuclear receptor domain-containing protein)
- nhr-2 (Nuclear hormone receptor family member nhr-2)
- nhr-23 (Nuclear hormone receptor family member nhr-23)
- nhr-25 (Nuclear hormone receptor family member nhr-25)
- nhr-49 (NR LBD domain-containing protein;Nuclear hormone receptor family member nhr-49)
- nhr-57 (Nuclear hormone receptor family member nhr-57)
- nhr-67 (Nuclear hormone receptor family member nhr-67)
- nhr-68 (NR LBD domain-containing protein;Nuclear hormone receptor family member nhr-68)
- nhr-69 (Nuclear hormone receptor family member nhr-69)
- nhr-79 (Nuclear hormone receptor family member nhr-79;Nuclear receptor domain-containing protein)
- nob-1 (Homeobox protein nob-1)
- pal-1 (Homeobox protein pal-1)
- pbrm-1 (Bromo domain-containing protein;HMG box domain-containing protein)
- pgp-2 (ABC-type xenobiotic transporter)
- pgp-3 (Multidrug resistance protein pgp-3)
- pha-4 (Defective pharyngeal development protein 4)
- pros-1 (Homeobox protein prospero homolog 1)
- R144.3 (C2H2-type domain-containing protein)
- rad-54.L2 (Helicase ARIP4;Helicase ATP-binding domain-containing protein)
- rbm-26 (C3H1-type domain-containing protein;RRM domain-containing protein)
- ref-1 (Regulator of fusion ref-1)
- ref-2 (Zinc finger transcription factor ref-2)
- saeg-2 (Suppressor of activated egl-4 protein 2)
- sdz-28 (BTB domain-containing protein)
- sdz-38 (C2H2-type domain-containing protein)
- sma-9 (Transcription factor sma-9)
- sup-37 (C2H2-type domain-containing protein)
- swsn-7 (ARID domain-containing protein;SWI/SNF chromatin remodeling complex subunit swsn-7)
- T22C8.3 (C2H2-type domain-containing protein)
- tbx-11 (Putative T-box protein 11)
- tbx-35 (T-box transcription factor tbx-35)
- tbx-37 (T-box protein 37)
- tbx-38 (T-box protein 38)
- tbx-8 (T-box transcription factor tbx-8)
- tbx-9 (T-box transcription factor tbx-9)
- tlp-1 (Zinc finger protein tlp-1)
- tps-2 (Alpha,alpha-trehalose-phosphate synthase;Trehalose-6-phosphate phosphatase C-terminal domain-containing protein)
- unc-130 (Forkhead box protein unc-130)
- vab-7 (Homeobox protein vab-7)
- zip-8 (bZIP transcription factor 8)
- zip-9 (BZIP domain-containing protein)
